Organism: Pseudomonas aeruginosa PAO1
Source: Gene Ontology annotations
Aspect: biological process
Evidence codes: IBA biological aspect of ancestor

Genes annotated directly (2):
- gpsA (glycerol-3-phosphate dehydrogenase): involved in, IBA
- pgsA (CDP-diacylglycerol--glycerol-3-phosphate 3-phosphatidyltransferase): involved in, IBA

Further genes annotated to more specific terms (17):
PA4339 pgpA PA2155 PA5310 PA5002 PA2537 PA3958 psd cls plsB lptA PA5488 cdsA dgkA PA0358 PA3267 PA4351

GO term: glycerophospholipid biosynthetic process
The chemical reactions and pathways resulting in the formation of glycerophospholipids, any derivative of glycerophosphate that contains at least one O-acyl, O-alkyl, or O-alkenyl group attached to the glycerol residue.
Identifier: GO:0046474
Synonyms: glycerophospholipid anabolism; glycerophospholipid biosynthesis; glycerophospholipid formation; glycerophospholipid synthesis; phosphoglyceride biosynthesis; phosphoglyceride biosynthetic process
Parent terms: is a glycerophospholipid metabolic process; is a phospholipid biosynthetic process; is a glycerolipid biosynthetic process
Child terms with annotated genes: GPI anchor biosynthetic process (3); phosphatidylethanolamine biosynthetic process (1); phosphatidic acid biosynthetic process (6); phosphatidylglycerol biosynthetic process (5); CDP-diacylglycerol biosynthetic process (3)
